# Vaccinia virus C-type lectin-like type-II membrane protein (gene: A40R)

Organism: Homo sapiens
Source: Enrichr library Virus-Host PPI P-HIPSTer 2020
Set type: human proteins that interact, or are predicted to interact, with a virus or viral protein
Resource: http://phipster.org/

Genes (154):
COLEC12 EP300 CLEC4C CLEC4G CRLF1 CLEC7A FCER2 FYN PKD1L3 CD1C PPBP GRB2 PRG3 CCL15 SFN CLEC3B YWHAH TAPBPL CTNNB1 CLEC10A KLRG2 CLEC17A CLEC2A CLEC11A COLEC11
PKD1 A8MT79 COLEC10 NPM1 MSN FN1 MRC2 HLA-C REG1A CLEC6A UBD TMIGD2 KLRF2 KLRD1 CLEC5A EGFR TNR DGCR2 YWHAB REG3G PSMD4 CD93 CD207 XRCC4 CLEC14A
TUBA3C CD8A CLEC4F CD209 ACAN PLA2R1 TUBA4A CLEC18B HLA-A MBL2 ASGR2 PTPRJ HLA-E CLEC4M ICOSLG BAG3 EZR HLA-DRB1 TRB CD72 PKD1L2 SELL OLR1 CSNK2A1 MRC1
HLA-B CLEC18C CLEC12A RAET1L ESR1 YWHAE NOTCH1 CLEC2B FCGRT CLEC2L ELAVL1 CRK BCAN CLEC3A KLRG1 UBC HLA-G TRA YWHAQ CLEC4E CLEC12B KLRC2 KLRK1 TUBA1B TP53
CD302 HLA-H REG3A STAT1 RAD23B CHODL TUBA1C SFTPA2 SFTPD YWHAZ NCAN CD69 THBD CXCL9 TUBA1A HSPA4 CCL28 VARS1 HLA-DMA VCAM1 ABL1 PFAS ULBP2 SRC CLEC2D
PRG2 REG1B CD248 APP SELE KLRC1 YWHAG CLEC9A CLEC4D MR1 REG4 VCAN KLRC3 CLEC1A CLEC4A CLEC1B B2M HSPA8 HSPA5 FREM1 SFTPA1 ASGR1 VWF KLRB1 LY75
KLRF1 STAT3 ITGA10 CLEC18A
